# hepatocyte growth factor receptor activity

Organism: Sus scrofa
Source: Gene Ontology annotations
Aspect: molecular function
Evidence codes: IBA biological aspect of ancestor

Combining with hepatocyte growth factor receptor ligand and transmitting the signal across the plasma membrane to initiate a change in cell activity.

Genes annotated directly (1):
- MET (MET proto-oncogene, receptor tyrosine kinase): enables, IBA

Identifier: GO:0005008
Synonyms: hepatocyte growth factor-activated receptor activity; HGF receptor activity; HGF-activated receptor activity
Parent terms: is a transmembrane receptor protein tyrosine kinase activity
